Transcription factor: RUNX1 (RUNX family transcription factor 1)
Species: Homo sapiens
Database: DoRothEA
Confidence scale: A (highest, curated) to E (lowest, predicted from motifs or co-expression)

Confidence A, negative mode of regulation (2):
IL3, MAD2L1

Confidence A, positive mode of regulation (19):
- ARHGAP10 (Rho GTPase activating protein 10)
- CSF1R (colony stimulating factor 1 receptor)
- FYB1 (FYN binding protein 1)
- HIVEP3 (HIVEP zinc finger 3)
- IL2 (interleukin 2)
- ITGAX (integrin subunit alpha X)
- ITGB2 (integrin subunit beta 2)
- KLK3 (kallikrein related peptidase 3)
- LCP2 (lymphocyte cytosolic protein 2)
- LGALS3 (galectin 3)
- MECOM (MDS1 and EVI1 complex locus)
- NFKB1 (nuclear factor kappa B subunit 1)
- PIK3CD (phosphatidylinositol-4,5-bisphosphate 3-kinase catalytic subunit delta)
- PRKCB (protein kinase C beta)
- PRKCQ (protein kinase C theta)
- PRR5L (proline rich 5 like)
- RORC (RAR related orphan receptor C)
- SMAD3 (SMAD family member 3)
- SPI1 (Spi-1 proto-oncogene)
